Organism: Arabidopsis thaliana
Source: Gene Ontology annotations
Aspect: biological process
Evidence codes: IBA biological aspect of ancestor; IDA direct assay; IEA electronic annotation; IMP mutant phenotype; ISS sequence or structural similarity; TAS traceable author statement

Genes annotated directly (19):
- AT4G32272 (Nucleotide/sugar transporter family protein): acts upstream of or within, IMP PMID:30224661
- TSC10B (NAD(P)-binding Rossmann-fold superfamily protein): acts upstream of or within, IMP PMID:21421810 | involved in, IEA; ISS; IBA
- AtIPCS2 (Inositol phosphorylceramide synthase 2): acts upstream of or within, IDA PMID:20309609
- LCBK1 (long-chain base (LCB) kinase 1): acts upstream of or within, IDA PMID:15695468 | involved in, IDA PMID:15695468; IBA
- DES-1-LIKE (fatty acid desaturase family protein): acts upstream of or within, IMP PMID:18978071 | involved in, IEA
- LCB1 (long-chain base1): acts upstream of or within, TAS PMID:17194770
- AT5G04500 (glycosyltransferase family protein 47): involved in, IMP PMID:29760197; IEA
- SPT1 (serine palmitoyltransferase 1): acts upstream of or within, IMP PMID:18208516
- AT1G01230 (ORMDL family protein): acts upstream of or within, IMP PMID:27923879
- ATCES1 (Alkaline phytoceramidase (aPHC)): acts upstream of or within, IMP PMID:25619405 | involved in, IBA
- SLD2: involved in, IMP PMID:22023480; IEA
- SLD1: involved in, IMP PMID:22023480; IEA
- TSC10A (NAD(P)-binding Rossmann-fold superfamily protein): acts upstream of or within, IMP PMID:21421810 | involved in, IEA; ISS; IBA
- AtIPCS3 (Inositol phosphorylceramide synthase 3): acts upstream of or within, IDA PMID:20309609
- AtIPCS1 (Inositol phosphorylceramide synthase 1): acts upstream of or within, IDA PMID:20309609
- SBH1 (sphingoid base hydroxylase 1): involved in, IEA
- AT5G42000 (ORMDL family protein): acts upstream of or within, IMP PMID:27923879
- SBH2 (sphingoid base hydroxylase 2): involved in, IEA
- AT1G43580 (Sphingomyelin synthetase family protein): involved in, IMP PMID:31182845

Genes annotated directly: involved in, IBA (5):
PAS2, AT3G06460, HOS3-1, AT3G06470, AT1G75000

Further genes annotated to more specific terms (16):
- AT1G07380 (Neutral/alkaline non-lysosomal ceramidase)
- AT1G26200 (TRAM, LAG1 and CLN8 (TLC) lipid-sensing domain containing protein)
- AT2G19880 (Nucleotide-diphospho-sugar transferases superfamily protein)
- AT2G38010 (Neutral/alkaline non-lysosomal ceramidase)
- AT3G48790 (Pyridoxal phosphate (PLP)-dependent transferases superfamily protein)
- AT5G58980 (Neutral/alkaline non-lysosomal ceramidase)
- EPC1 (Nucleotide-diphospho-sugar transferases superfamily protein)
- FAH1
- FAH2 (fatty acid hydroxylase 2)
- LAG1 (TRAM, LAG1 and CLN8 (TLC) lipid-sensing domain containing protein)
- LAG13 (LAG1 longevity assurance-like protein)
- LCB2 (long chain base2)
- LOH2 (LAG1 homologue 2)
- PGSIP6 (plant glycogenin-like starch initiation protein 6)
- SPHK1 (sphingosine kinase 1)
- SPHK2 (Diacylglycerol kinase family protein)

GO term: sphingolipid biosynthetic process
The chemical reactions and pathways resulting in the formation of sphingolipids, any of a class of lipids containing the long-chain amine diol sphingosine or a closely related base (a sphingoid).
Identifier: GO:0030148
Synonyms: sphingolipid anabolism; sphingolipid biosynthesis; sphingolipid formation; sphingolipid synthesis
Parent terms: is a sphingolipid metabolic process; is a lipid biosynthetic process
Child terms with annotated genes: glycosphingolipid biosynthetic process (2); ceramide biosynthetic process (17); sphingoid biosynthetic process (11)
